Organism: Drosophila melanogaster
Source: FlyBase gene groups

Members (6):
CG42391, CG7139, CG8679, DNaseII, Drep4, EndoG

Gene group: Unclassified dna endonucleases (EDNASE-U)
Identifier: FBgg0001736
Parent terms: subgroup of Dna endonucleases (EDNASE)
